GO term: negative regulation of mononuclear cell proliferation
Species: Canis lupus familiaris
Database: Gene Ontology annotations
Description: Any process that stops, prevents, or reduces the frequency, rate or extent of mononuclear cell proliferation.
Identifier: GO:0032945
Parent terms: is a regulation of mononuclear cell proliferation; is a negative regulation of leukocyte proliferation
Regulates: negatively regulates mononuclear cell proliferation
Child terms with annotated genes: negative regulation of lymphocyte proliferation (39)
Aspect: biological process
Evidence codes: IEA electronic annotation

Genes annotated directly (1):
- CRP (C-reactive protein): involved in, IEA

Further genes annotated to more specific terms (39):
CEBPB, VTCN1, SOX11, LOC484314, PDCD1LG2, PLA2G5, TNFRSF21, FOXJ1, ARG1, RC3H1, TYROBP, LOC119875990, SDC4, IL4I1, TMEM131L, PLA2G2D, FOXP3, LOC106559612, HAVCR2, VSIG4, VSIR, CD86, IHH, LGALS9, TNFRSF14,
CD274, IL10, TNFRSF13B, BMP4, BTLA, PLA2G2F, A0A8I3RXZ7, CD80, GLMN, PRKAR1A, PRNP, ATM, ZBTB7B, CRTAM
